# absent kidney

Organism: Mus musculus (genes given as human orthologs)
Source: Harmonizome dataset MPO Gene-Phenotype Associations
Set type: phenotype
Association: gene-phenotype associations from phenotyping studies of knockout mice
Measurement: association by various assays depending on phenotype

Genes (45):
- ACVR2B (activin A receptor type 2B)
- AGTR2 (angiotensin II receptor type 2)
- AMER1 (APC membrane recruitment protein 1)
- AXIN1 (axin 1)
- CTNNBIP1 (catenin beta interacting protein 1)
- DACT1 (dishevelled binding antagonist of beta catenin 1)
- DYNC2H1 (dynein cytoplasmic 2 heavy chain 1)
- EMX2 (empty spiracles homeobox 2)
- ETV4 (ETS variant transcription factor 4)
- EYA1 (EYA transcriptional coactivator and phosphatase 1)
- FGFRL1 (fibroblast growth factor receptor like 1)
- FMN1 (formin 1)
- FRAS1 (Fraser extracellular matrix complex subunit 1)
- FREM1 (FRAS1 related extracellular matrix 1)
- FREM2 (FRAS1 related extracellular matrix 2)
- GDF11 (growth differentiation factor 11)
- GDNF (glial cell derived neurotrophic factor)
- GFRA1 (GDNF family receptor alpha 1)
- GLCE (glucuronic acid epimerase)
- GREM1 (gremlin 1, DAN family BMP antagonist)
- GRIP1 (glutamate receptor interacting protein 1)
- HS2ST1 (heparan sulfate 2-O-sulfotransferase 1)
- ILK (integrin linked kinase)
- ITGA8 (integrin subunit alpha 8)
- KIF26B (kinesin family member 26B)
- LAMA5 (laminin subunit alpha 5)
- LAMC1 (laminin subunit gamma 1)
- LCMT1 (leucine carboxyl methyltransferase 1)
- LHX1 (LIM homeobox 1)
- LRP4 (LDL receptor related protein 4)
- NFIA (nuclear factor I A)
- NPNT (nephronectin)
- PARVA (parvin alpha)
- PAX2 (paired box 2)
- PCSK5 (proprotein convertase subtilisin/kexin type 5)
- PDS5A (PDS5 cohesin associated factor A)
- PLXND1 (plexin D1)
- RERE (arginine-glutamic acid dipeptide repeats)
- RET (ret proto-oncogene)
- RSPO2 (R-spondin 2)
- SALL1 (spalt like transcription factor 1)
- SIX1 (SIX homeobox 1)
- SLIT3 (slit guidance ligand 3)
- TGFB2 (transforming growth factor beta 2)
- WNT4 (Wnt family member 4)

Link: http://www.informatics.jax.org/searches/Phat.cgi?id=MP:0000520
